Organism: Homo sapiens
Source: miEAA, miRBase Seed family mature

microRNAs (1):
hsa-miR-376a-2-5p

microRNA set: GUAGAUU
